Organism: Homo sapiens
Source: Gene Ontology annotations
Aspect: biological process
Evidence codes: IMP mutant phenotype

Genes annotated directly (1):
- SETX (senataxin): involved in, IMP PMID:19515850

Further genes annotated to more specific terms (4):
- WNK1 (WNK lysine deficient protein kinase 1)
- PPP1CA (protein phosphatase 1 catalytic subunit alpha)
- PRR3 (proline rich 3)
- PPP1R10 (protein phosphatase 1 regulatory subunit 10)

GO term: positive regulation of termination of DNA-templated transcription
Any process that increases the rate, frequency or extent of DNA-templated transcription termination, the process in which transcription is completed; the formation of phosphodiester bonds ceases, the RNA-DNA hybrid dissociates, and RNA polymerase releases the DNA.
Identifier: GO:0060566
Synonyms: positive regulation of DNA-dependent transcription, termination; positive regulation of DNA-templated transcription, termination; positive regulation of termination of DNA-dependent transcription; positive regulation of transcription termination, DNA-dependent
Parent terms: is a regulation of termination of DNA-templated transcription; is a positive regulation of protein-containing complex disassembly; is a positive regulation of DNA-templated transcription
Regulates: positively regulates DNA-templated transcription termination
Child terms with annotated genes: positive regulation of termination of RNA polymerase II transcription (5)
